Pronolagus rupestris: curated Gene Ontology annotations
Source: UniProt-GOA
Evidence codes: ISS sequence or structural similarity

mitochondrial inner membrane (cellular component, GO:0005743)
- MT-CYB (Cytochrome b): located in, ISS
